SAAVL(WBbt:0005003)
Caenorhabditis elegans, WormEnrichr library Anatomic Associations WormBase 2018

Set type: genes associated with an anatomical structure

Genes (13):
flp-12, pdf-1, lad-2, acc-1, rig-6, unc-42, lim-4, rig-5, acr-15, unc-17, sox-3, grk-2, flp-7
